Organism: Caenorhabditis elegans
Source: Gene Ontology annotations
Aspect: biological process
Evidence codes: IBA biological aspect of ancestor

Genes annotated directly (1):
- cat-2 (Biopterin-dependent aromatic amino acid hydroxylase family profile domain-containing protein;Tyrosine 3-monooxygenase): involved in, IBA

Further genes annotated to more specific terms (57):
- nep-2 (Neprilysin-2)
- kvs-3 (BTB domain-containing protein)
- age-1 (Phosphatidylinositol 3-kinase age-1)
- syx-2 (Putative syntaxin-2)
- ins-7 (Insulin-like peptide 7;putative insulin-like peptide beta-type 4)
- gpa-2 (Guanine nucleotide-binding protein alpha-2 subunit)
- add-1 (Adducin-related protein 1;Class II aldolase/adducin N-terminal domain-containing protein)
- egl-4 (cGMP-dependent protein kinase;cGMP-dependent protein kinase egl-4)
- mut-7 (Exonuclease mut-7)
- gap-3 (Ras-GAP domain-containing protein;SH2 domain-containing protein)
- nrde-3 (Nuclear RNAi defective-3 protein)
- sra-11 (Serpentine receptor class alpha-11)
- casy-1 (Calsyntenin C-terminal domain-containing protein;Secreted calsyntenin-1)
- ilcr-1 (Interleukin cytokine receptor-related protein 1)
- srd-28 (Serpentine receptor class delta-28)
- unc-43 (Calcium/calmodulin-dependent protein kinase II association-domain domain-containing protein;Calcium/calmodulin-dependent protein kinase type II)
- hen-1 (HEsitatioN behavior)
- ilcr-2 (Interleukin cytokine receptor-related protein 2)
- pkc-1 (Protein kinase C;Protein kinase C-like 1B)
- ins-6 (putative insulin-like peptide beta-type 5)
- daf-16 (Forkhead box protein O)
- gap-2 (Ras GTPase-activating protein gap-2)
- olrn-1 (G_PROTEIN_RECEP_F1_2 domain-containing protein)
- let-60 (Ras protein let-60)
- odr-1 (guanylate cyclase)
- daf-18 (Phosphatidylinositol 3,4,5-trisphosphate 3-phosphatase and dual-specificity protein phosphatase daf-18)
- gcy-28 (Receptor-type guanylate cyclase gcy-28)
- bam-2 (Neurexin-related protein bam-2)
- daf-11 (Receptor-type guanylate cyclase daf-11;guanylate cyclase)
- gcy-22 (Receptor-type guanylate cyclase gcy-22)
- nrx-1 (Neurexin-3-beta)
- fkh-9 (Forkhead transcription factor fkh-9)
- elpc-1 (Elongator complex protein 1)
- cng-1 (Cyclic nucleotide-binding domain-containing protein)
- elpc-3 (Elongator complex protein 3)
- glr-1 (Glutamate receptor 1)
- gpa-10 (Guanine nucleotide-binding protein alpha-10 subunit)
- ttx-3 (LIM/homeobox protein ttx-3)
- bbs-8 (Tetratricopeptide repeat protein 8)
- pdk-1 (3-phosphoinositide-dependent protein kinase 1)
- acy-1 (adenylate cyclase)
- daf-22 (Non-specific lipid-transfer protein-like 2)
- nos-1 (Nanos-type domain-containing protein)
- fbf-1 (Fem-3 mRNA-binding factor 1)
- tax-6 (Serine/threonine-protein phosphatase 2B catalytic subunit)
- magi-1 (Guanylate kinase;Membrane-associated guanylate kinase, WW and PDZ domain-containing protein 2;PDZ domain-containing protein)
- kin-2 (cAMP-dependent protein kinase regulatory subunit)
- dcr-1 (Death-promoting deoxyribonuclease)
- aho-3 (Alpha/beta hydrolase domain-containing protein aho-3)
- scd-2 (ALK tyrosine kinase receptor homolog scd-2)
- hpl-2 (Chromobox protein homolog hpl-2)
- gap-1 (C2 domain-containing protein;GTPase Activating Protein family;Ras GTPase-activating protein gap-1)
- kvs-4 (BTB domain-containing protein;putative voltage-gated potassium channel subunit kvs-4)
- str-131 (Serpentine receptor class r-10)
- nhr-153 (Nuclear hormone receptor family member nhr-153)
- dop-1 (Dopamine receptor 1)
- dyf-11 (TRAF3-interacting protein 1)

GO term: cognition
The operation of the mind by which an organism becomes aware of objects of thought or perception; it includes the mental activities associated with thinking, learning, and memory.
Identifier: GO:0050890
Parent terms: is a nervous system process
Child terms with annotated genes: learning or memory (53); sensory processing (7)
